# PDK3

Organism: Homo sapiens
Source: Harmonizome dataset PhosphoSitePlus Substrates of Kinases
Set type: kinase
Association: substrate-kinase associations from low-throughput or high-throughput phosphoproteomics data
Measurement: association by data aggregation

pyruvate dehydrogenase kinase, isozyme 3. The pyruvate dehydrogenase (PDH) complex is a nuclear-encoded mitochondrial multienzyme complex that catalyzes the overall conversion of pyruvate to acetyl-CoA and CO(2). It provides the primary link between glycolysis and the tricarboxylic acid (TCA) cycle, and thus is one of the major enzymes responsible for the regulation of glucose metabolism. The enzymatic activity of PDH is regulated by a phosphorylation/dephosphorylation cycle, and phosphorylation results in inactivation of PDH. The protein encoded by this gene is one of the three pyruvate dehydrogenase kinases that inhibits the PDH complex by phosphorylation of the E1 alpha subunit. This gene is predominantly expressed in the heart and skeletal muscles. Alternatively spliced transcript variants encoding different isoforms have been found for this gene. [provided by RefSeq, Mar 2010] (NCBI Entrez Gene Database, 5165)

Genes (2):
- PDHA2 (pyruvate dehydrogenase E1 subunit alpha 2)
- PDHA1 (pyruvate dehydrogenase E1 subunit alpha 1)

Link: http://www.ncbi.nlm.nih.gov/gene/5165
